maternal aggressive behavior
Canis lupus familiaris, Gene Ontology annotations

Aggressive behavior of a female to protect her offspring from a threat.

Identifier: GO:0002125
Synonyms: maternal aggression
Parent terms: is a aggressive behavior
Aspect: biological process
Evidence codes: IBA biological aspect of ancestor; IEA electronic annotation

Genes annotated directly (3):
- AVP (arginine vasopressin): involved in, IBA
- CRHBP (corticotropin releasing hormone binding protein): involved in, IEA
- OXT (oxytocin/neurophysin I prepropeptide): involved in, IBA
